# KEGG_MEDICUS_REFERENCE_CCR2_GNB_G_PI3K_SIGNALING_PATHWAY

Organism: Homo sapiens
Source: MSigDB 2026.2.Hs, KEGG MEDICUS pathways

Pathway Definition from KEGG: CCL2 -> CCR2 -> GNB/G -> PI3K. CCR2-GNB/G-PI3K signaling pathway. Pathway ID: N01770. Pathway type: Reference. Pathway class: nt06533 Chemokine signaling.

Members (22):
- CCL2 (C-C motif chemokine ligand 2)
- CCR2 (C-C motif chemokine receptor 2)
- GNB1 (G protein subunit beta 1)
- GNB2 (G protein subunit beta 2)
- GNB3 (G protein subunit beta 3)
- GNB4 (G protein subunit beta 4)
- GNB5 (G protein subunit beta 5)
- GNG10 (G protein subunit gamma 10)
- GNG11 (G protein subunit gamma 11)
- GNG12 (G protein subunit gamma 12)
- GNG13 (G protein subunit gamma 13)
- GNG2 (G protein subunit gamma 2)
- GNG3 (G protein subunit gamma 3)
- GNG4 (G protein subunit gamma 4)
- GNG5 (G protein subunit gamma 5)
- GNG7 (G protein subunit gamma 7)
- GNG8 (G protein subunit gamma 8)
- GNGT1 (G protein subunit gamma transducin 1)
- GNGT2 (G protein subunit gamma transducin 2)
- PIK3CA (phosphatidylinositol-4,5-bisphosphate 3-kinase catalytic subunit alpha)
- PIK3CB (phosphatidylinositol-4,5-bisphosphate 3-kinase catalytic subunit beta)
- PIK3CD (phosphatidylinositol-4,5-bisphosphate 3-kinase catalytic subunit delta)

Exact source: N01770
